Gene set: Doxepin
Species: Homo sapiens
Database: Enrichr library IDG Drug Targets 2022
Set type: protein targets of a drug or compound
Resource: https://drugcentral.org/

Genes (35):
- ADRA2A (adrenoceptor alpha 2A)
- CHRM2 (cholinergic receptor muscarinic 2)
- ADRA1D (adrenoceptor alpha 1D)
- HTR2A (5-hydroxytryptamine receptor 2A)
- HTR3B (5-hydroxytryptamine receptor 3B)
- HRH4 (histamine receptor H4)
- ADRA1B (adrenoceptor alpha 1B)
- HTR4 (5-hydroxytryptamine receptor 4)
- ADRA2C (adrenoceptor alpha 2C)
- HTR7 (5-hydroxytryptamine receptor 7)
- HTR3A (5-hydroxytryptamine receptor 3A)
- HRH1 (histamine receptor H1)
- SLC22A2 (solute carrier family 22 member 2)
- CHRM3 (cholinergic receptor muscarinic 3)
- HTR5A (5-hydroxytryptamine receptor 5A)
- CHRM4 (cholinergic receptor muscarinic 4)
- SLC6A2 (solute carrier family 6 member 2)
- CHRM1 (cholinergic receptor muscarinic 1)
- SIGMAR1 (sigma receptor chaperone 1)
- HTR1B (5-hydroxytryptamine receptor 1B)
- HTR2C (5-hydroxytryptamine receptor 2C)
- HTR6 (5-hydroxytryptamine receptor 6)
- HRH2 (histamine receptor H2)
- DRD1 (dopamine receptor D1)
- ADRA1A (adrenoceptor alpha 1A)
- DRD3 (dopamine receptor D3)
- DRD2 (dopamine receptor D2)
- HTR1D (5-hydroxytryptamine receptor 1D)
- SLC6A4 (solute carrier family 6 member 4)
- HTR1A (5-hydroxytryptamine receptor 1A)
- SLC22A1 (solute carrier family 22 member 1)
- HTR2B (5-hydroxytryptamine receptor 2B)
- HTR1F (5-hydroxytryptamine receptor 1F)
- ADRA2B (adrenoceptor alpha 2B)
- CHRM5 (cholinergic receptor muscarinic 5)
